Organism: Macaca mulatta
Source: Gene Ontology annotations
Aspect: biological process
Evidence codes: IBA biological aspect of ancestor; IEA electronic annotation

Genes annotated directly (1):
- LOC106995402 (matrix-remodeling-associated protein 5): involved in, IBA

Genes annotated directly: involved in, IEA (4):
ROCK1, RUNX3, SMAD4, ZFHX3

Further genes annotated to more specific terms (83):
ACVR1 ACVRL1 ADAM9 ANKRD1 APPL1 APPL2 ARRB2 BMPR1A CCN3 CDC45 CDH5 CITED2 COL1A2 COL3A1 COL4A2 DAB2 DLX1 DUSP22 EID2 ENG FBN3 FERMT2 FOS FOXH1 FSHB
GCNT2 GDF11 HPGD HYAL2 ITGB5 JUN LOC709988 LRRC32 LTBP2 LTBP3 MAP3K7 MAPK7 MEF2C MSTN NLK NR3C1 NXPE3 PDCD5 PDE3A PTPRK PXN RGCC SFRP1 SIRT1 SMAD1
SMAD2 SMAD3 SMAD5 SMAD7 SMAD9 SOX5 SOX6 SOX9 SPI1 SRC STAT3 TGFB1 TGFB2 TGFB3 TGFBR1 TGFBR2 TGFBR3 TGFBR3L USP15 USP9X WFIKKN1 WFIKKN2 WNT10A WNT2 WNT4
WNT5A WNT7A WWOX ZFP36L1 ZFP36L2 ZFYVE9 ZMIZ1 ZYX

GO term: response to transforming growth factor beta
Any process that results in a change in state or activity of a cell or an organism (in terms of movement, secretion, enzyme production, gene expression, etc.) as a result of a transforming growth factor beta stimulus.
Identifier: GO:0071559
Synonyms: response to TGF-beta stimulus; response to TGFbeta stimulus; response to transforming growth factor beta stimulus
Parent terms: is a response to growth factor
Child terms with annotated genes: cellular response to transforming growth factor beta stimulus (84)
